Gene set: Brain - Putamen (Basal Ganglia) Female 50-59
Species: Homo sapiens
Database: Enrichr library GTEx Tissues V8 2023
Set type: genes expressed above or below average in a tissue or tissue sample
Resource: https://gtexportal.org/home/

Up-regulated or higher (100):
ADORA2A, ALDH7A1, AMBN, AMER2, ANKRD34B, ANO3, ARPP19, ARPP21, ASPHD1, ATP1B2, BAALC, CACNG4, CERS1, CHAT, CHST6, CNDP1, CORT, CSAG1, CST3, CTNND2, CTXN1, CYP46A1, DACT2, DGKB, DLX6,
DRD1, DRD2, EFR3B, ENTPD3, ETNPPL, EYA1, FAM171A1, FBXL16, FGF1, GBX2, GNAO1, GNG7, GPR52, GPR6, GPR88, GPRC5B, GRM3, HCN2, HDAC11, HIPK2, HPCA, HRH3, HS3ST5, HTR1D, JAKMIP1,
KCNH4, KCTD17, LRRC10B, LRTM2, MEGF10, METRN, MLC1, MT3, NGEF, NKAIN4, NRGN, ONECUT2, OPALIN, OTOF, PCP4, PDE10A, PDE1B, POU3F4, PPP1R1B, PPP3CA, PSD2, PTPN5, QDPR, RAB11FIP4, RAB40B,
RASD2, RESP18, RGS14, RGS20, RGS9, RLBP1, ROM1, SCN4B, SFXN5, SHTN1, SLC18A3, SLC1A2, SLC24A2, SLC25A23, SOWAHA, SP9, SPEF1, SPOCK3, SYNDIG1L, TAC1, TMEFF1, TMEM229A, TMEM235, TSC22D4, TTYH1
